Organism: Homo sapiens
Source: Enrichr library GO Biological Process 2026
Set type: genes annotated to a Gene Ontology biological process
Resource: http://www.geneontology.org/

Genes (40):
RNF39, RNF170, LILRA4, RNF125, PRKDC, AURKB, PARP1, BANF1, ITCH, IRGM, SMPDL3A, MARCHF5, UFD1, SEC14L1, AKT1, SPSB3, NLRX1, AARS2, PTPRS, TAX1BP1, TREX1, NPLOC4, ENPP3, RAB7B, C1QBP,
GRAMD4, GPATCH3, PCBP2, TKFC, ZDHHC18, DHX58, F2RL1, TNFAIP3, TARBP2, TSPAN6, LYPLAL1, RIOK3, PLD3, PPT1, PPP6C

Gene list: Negative Regulation of Cytoplasmic Pattern Recognition Receptor Signaling Pathway (GO:0039532)
